# palmitoyl-CoA hydrolase activity

Organism: Homo sapiens
Source: Harmonizome dataset GO Molecular Function Annotations 2023
Set type: molecular function
Association: gene-molecular function associations from curated gene annotations
Measurement: association by literature curation

Catalysis of the reaction: palmitoyl-CoA + H2O = CoA + palmitate. (Gene Ontology, GO_0016290)

Genes (9):
PLA2G6, THEM4, ACOT9, LOC344967, ACOT8, THEM5, MBLAC2, PPT1, ACOT7

Link: http://amigo.geneontology.org/amigo/term/GO:0016290
